Organism: Homo sapiens
Source: DSigDB
Evidence: ChEMBL activity

Targets (1):
- FLT3 (fms related receptor tyrosine kinase 3)

Compound: Tandutinib
